Organism: Aspergillus nidulans FGSC A4
Source: Gene Ontology annotations
Aspect: biological process
Evidence codes: IBA biological aspect of ancestor; IEA electronic annotation

Genes annotated directly (5):
- ANIA_00321 (DNA-directed RNA polymerase III core subunit RET1): involved in, IBA
- ANIA_08888 (uncharacterized protein): involved in, IEA
- ANIA_09120 (DNA-directed RNA polymerase II core subunit RPB2): involved in, IBA
- esa1: involved in, IEA
- spt5: involved in, IEA

Further genes annotated to more specific terms (26):
ANIA_06558, ANIA_02415, ANIA_03933, ANIA_00752, ANIA_00809, ANIA_05894, ANIA_11128, ANIA_11183, ANIA_11131, htz1, ANIA_10970, ANIA_00192, ANIA_06178, ANIA_01521, ANIA_05910, ANIA_09102, ANIA_00253, ANIA_07905, ccr4, spt4, ANIA_01369, spt6, ptkA, spt16, ANIA_02283,
ANIA_04861

GO term: DNA-templated transcription elongation
The extension of an RNA molecule after transcription initiation and promoter clearance at a DNA-dependent RNA polymerase promoter by the addition of ribonucleotides catalyzed by an RNA polymerase.
Identifier: GO:0006354
Synonyms: DNA-dependent transcription, elongation; DNA-templated transcription, elongation; transcription elongation, DNA-dependent; transcriptional elongation, DNA-dependent
Parent terms: is a RNA biosynthetic process; part of DNA-templated transcription
Child terms with annotated genes: maintenance of transcriptional fidelity during transcription elongation (1); transcription elongation by RNA polymerase I (10); transcription elongation by RNA polymerase II (20)
